Organism: Caenorhabditis elegans
Source: WormBase development annotations

Genes expressed at this stage: WBPaper00040986 (56):
alr-1, ama-1, attf-4, C25D7.10, C50F7.5, cdc-5L, ceh-16, ceh-21, ceh-41, ceh-43, ceh-6, cep-1, cnd-1, dhhc-10, die-1, dsl-1, egl-27, egl-5, elt-1, elt-6, eor-1, F21D5.9, fkh-4, gadr-1, ges-1,
glp-1, lin-26, lin-39, lsy-27, mab-5, madf-10, mnm-2, moe-3, myrf-2, nfyb-1, nhr-171, nhr-23, nhr-25, nhr-49, nhr-68, nhr-69, pal-1, pgp-3, pha-4, R144.3, rad-54.L2, rbm-26, saeg-2, sdz-28, sup-37,
swsn-7, tbx-8, tps-2, ttx-3, unc-130, zip-8

Life stage: 498 min post first-cleavage Ce
The time period encompassing the 498th minute post first cleavage at 20 Centigrade with respect to Sulston's lineage tree.
Identifier: WBls:0000609
Parent terms: is a occurrent; is a C. elegans life stage occurring during 2-fold embryo; part of 2-fold embryo Ce
